Nycticebus coucang: curated Gene Ontology annotations
Source: UniProt-GOA
Evidence codes: ISS sequence or structural similarity

removal of superoxide radicals (biological process, GO:0019430)
- MB (Myoglobin): involved in, ISS

mitochondrial inner membrane (cellular component, GO:0005743)
- COX6C (Cytochrome c oxidase subunit 6C): located in, ISS
- MT-CO2 (Cytochrome c oxidase subunit 2): located in, ISS
- MT-CYB (Cytochrome b): located in, ISS
- COX8A (Cytochrome c oxidase subunit 8A, mitochondrial): located in, ISS
- COX5A (Cytochrome c oxidase subunit 5A, mitochondrial): located in, ISS
- MT-ND4L (NADH-ubiquinone oxidoreductase chain 4L): located in, ISS

respiratory chain complex I (cellular component, GO:0045271)
- MT-ND4L: part of, ISS

respiratory chain complex IV (cellular component, GO:0045277)
- MT-CO2: part of, ISS

sarcoplasm (cellular component, GO:0016528)
- MB: located in, ISS

NADH dehydrogenase (ubiquinone) activity (molecular function, GO:0008137)
- MT-ND4L: enables, ISS

cytochrome-c oxidase activity (molecular function, GO:0004129)
- MT-CO2: enables, ISS; contributes to, ISS

nitrite reductase activity (molecular function, GO:0098809)
- MB: enables, ISS

oxygen carrier activity (molecular function, GO:0005344)
- MB: enables, ISS

peroxidase activity (molecular function, GO:0004601)
- MB: enables, ISS
